# X-linked female-restricted neurodegenerative disorder with Parkinsonism and cognitive impairment

Organism: Caenorhabditis elegans
Source: Alliance of Genome Resources disease annotations
Evidence codes: IEA electronic annotation

A Parkinsonism that occurs in females characterized by progressive parkinsonism movement abnormalities associated with variable cognitive impairment and/or psychiatric abnormalities that has material basis in heterozygous mutation in the SLC9A6 gene on chromosome Xq26.

Associated genes (1):
- nhx-5 (Sodium/hydrogen exchanger): implicated via orthology, IEA based on SLC9A6 (Hsa)

Identifier: DOID:0070827
Synonyms: NDPACX; neurodegenerative disorder, X-linked, female-restricted, with parkinsonism and cognitive impairment
Parent terms: is a X-linked dominant disease; is a Parkinsonism; is a neurodegenerative disease; is a cognitive disorder
